# Granuloma

Organism: Homo sapiens
Source: DisGeNET, all sources
Class: Pathologic Function

Score 0.1 to 0.3 (3):
- IL4 (interleukin 4)
- CMA1 (chymase 1)
- MIF (macrophage migration inhibitory factor)

Score below 0.1, mostly text-mined (21):
- CXCR3 (C-X-C motif chemokine receptor 3)
- CDKN1A (cyclin dependent kinase inhibitor 1A)
- CCR6 (C-C motif chemokine receptor 6)
- F2RL1 (F2R like trypsin receptor 1)
- FCGR3B (Fc gamma receptor IIIb)
- FLT1 (fms related receptor tyrosine kinase 1)
- TNC (tenascin C)
- IFNG (interferon gamma)
- CXCL10 (C-X-C motif chemokine ligand 10)
- MMP1 (matrix metallopeptidase 1)
- MMP9 (matrix metallopeptidase 9)
- PRTN3 (proteinase 3)
- S100A8 (S100 calcium binding protein A8)
- S100A9 (S100 calcium binding protein A9)
- SPP1 (secreted phosphoprotein 1)
- TLR1 (toll like receptor 1)
- TLR5 (toll like receptor 5)
- TNF (tumor necrosis factor)
- VEGFA (vascular endothelial growth factor A)
- CXCR6 (C-X-C motif chemokine receptor 6)
- TLR9 (toll like receptor 9)

UMLS: C0018188
